Transcription factor: NKX1-2 (NK1 homeobox 2)
Species: Homo sapiens
Database: ChEA3 tissue library, innate immunity
Content: genes co-expressed with the factor in samples of this tissue

Co-expressed genes (300):
COL4A1, COL4A2, WEE1, GAP43, GALNT17, PXYLP1, SLC44A3, NGEF, ARHGAP29, PGM2L1, TNC, COL5A2, BMERB1, AMPH, PLAT, DDR1, LOXL2, NACAD, CHPF, CHRNA7, NEFM, SERPINA3, DLK1, MYH7, SEMA6D,
SLC22A23, MEIS3, AKAP12, CCDC3, DCBLD2, SORBS2, SCN4B, GPR37, GPC1, NPTX1, SLIT2, IGF1R, IGF2BP2, MEST, MXRA5, CPXM1, THBS2, NAV2, GPRC5B, VAT1L, LNX1, CHRDL2, P3H4, PIRT, SPARC,
GRIN2A, PPP1CB, TMEM132B, NTN1, CHST3, CHST8, LAMA2, HAP1, FNDC4, OSMR, RGS6, LARP6, RNF182, ADAMTS3, MCHR1, EXTL3, DCHS1, TRIB2, CNTNAP2, MPP2, MOXD1, NLGN2, GNG3, NPTXR, KIAA1217,
TMEM263, PLS3, RCAN2, CNN3, TSPAN9, CAV1, SCG2, FZD7, PDLIM3, ECE1, CSDC2, VGLL4, AMOTL1, ENAH, PRSS12, SORBS1, DST, TMEM65, TRIM9, IGDCC4, ID4, EML1, SYT11, KCNC1, SMAD1,
IGFBP5, SPEG, ANTXR1, CAPN5, EDIL3, DRC9, GPC6, MLLT11, LTBP3, C1orf198, RHOBTB3, PLEKHG1, SYNM, PCDHB15, CEND1, NRCAM, RNF144A, SEMA6C, DKK3, DIP2C, GUCY1A2, RNF19A, CHGA, PIEZO2, FMN2,
PAM, MAPK8IP1, PARD3, ITGB4, CALD1, PLCD3, SHC2, DAB2IP, SPSB4, EFS, PGAP4, FAM171B, KIF3C, UST, NCKAP1, NEFL, SLC44A5, PCDHGB6, TEAD2, ZCCHC12, CORO2B, CAV2, BACE2, PCDH8, TRPC1,
WWTR1, C14orf132, SUCO, PALM, NPTX2, KIF5A, SMARCA1, SPTBN1, ADAM23, LRP4, FAT1, SLC22A17, DENND2A, GJA1, SDK1, ALPK2, PCDHB10, MRC2, RP5-1187M17.10, MAPK4, NCAM2, DLG5, LCA5, PTK2, DISP3,
SPRY1, PTPN13, STMN4, ABTB3, ABCA3, DNAH5, PDE8B, HSPA12A, EGFR, JAG1, AEBP1, AGAP1, ADGRB2, ADAMTSL1, CACNA1C, TMEM132D, PTK7, ARHGEF25, IFFO2, FBXL7, CELSR2, LRRTM2, GAL3ST3, CACNG4, ADAMTS7,
CNIH2, SLC25A4, PCDHGB7, ATCAY, PRICKLE2, ADGRG1, MAGED4, NFASC, CH17-140K24.5, KCNG1, UNC5C, PCDHB2, EFNB3, LRRC55, DGKI, KIFAP3, PDE3A, TUSC3, L1CAM, FZD10, CLIP2, CACNG8, DCLK1, RAB6B, UACA,
WASL, LZTS1, ELFN1, FAM184A, PTPRF, RGS8, PRKCI, GAREM1, SALL2, SLAIN1, RP11-434D2.9, JAM3, MAP4, FRMD5, PLEKHA4, CAMK2D, LAMB2, CADM1, COL6A2, PXDNL, PCDHB14, NDRG4, CNTFR, ELMOD1, EN2,
GBX2, KAZN, SFRP1, ARMCX3, OLFM1, SLC1A2, NES, DAG1, TSPAN11, NRXN2, DENND2B, GAB1, VANGL2, PCDHGB4, MATN3, MAGED1, MDGA1, PTPRA, DBN1, DPYSL5, TMEM59L, GRIK5, FAM219A, LRRC4B, PDP1,
SLC12A2, PTPRU, BCL9, ROBO1, SV2A, PRR36, AP2B1, TTLL7, POU3F3, CACNG7, NECTIN3, BICD1, COL5A1, B4GALNT4, SYTL2, TJP1, LRIG1, TMEM108, WASF3, PPP1R14C, SYBU, SGCB, GOLM1, BRSK1, CRB2
